# il16

Organism: Homo sapiens
Source: Harmonizome dataset GeneRIF Biological Term Annotations
Set type: biological term
Association: gene-biological term associations from literature-supported statements describing functions of genes
Measurement: association by literature curation

Interacting selectively and non-covalently with the interleukin-16 receptor. (Gene Ontology, GO_0045514)

Genes (15):
CCL5 CD9 CDH13 CPNE3 CXCL8 CXCR3 IFNG IL10 IL13 IL16 IL17A IL4 IL6 NAMPT TNF
